Organism: Homo sapiens
Source: GenCC gene-disease validity submissions

Genes (1):
- ANLN (anillin, actin binding protein): limited (autosomal dominant, Ambry Genetics); strong (autosomal dominant, Labcorp Genetics (formerly Invitae)) PMID:24676636 PMID:29869118; moderate (autosomal dominant, PanelApp Australia) PMID:24676636 PMID:30002222

Disease: focal segmental glomerulosclerosis 8
Identifier: MONDO:0014462
